RUNX1 and FOXP3 control the development of regulatory T lymphocytes (Tregs)
Homo sapiens, Harmonizome dataset Reactome Pathways 2024

Link: https://reactome.org/PathwayBrowser/#/R-HSA-8877330
Set type: pathway
Association: protein-pathway associations from curated pathways
Measurement: association by literature curation

Genes (10):
- CBFB (core-binding factor subunit beta)
- CR1 (complement C3b/C4b receptor 1 (Knops blood group))
- CTLA4 (cytotoxic T-lymphocyte associated protein 4)
- FOXP3 (forkhead box P3)
- IFNG (interferon gamma)
- IL2 (interleukin 2)
- IL2RA (interleukin 2 receptor subunit alpha)
- NFATC2 (nuclear factor of activated T cells 2)
- RUNX1 (RUNX family transcription factor 1)
- TNFRSF18 (TNF receptor superfamily member 18)
